# hyperglycemic

Organism: Homo sapiens
Source: Harmonizome dataset GeneRIF Biological Term Annotations
Set type: biological term
Association: gene-biological term associations from literature-supported statements describing functions of genes
Measurement: association by literature curation

Genes (35):
PPP2R2A FOXO3 NRG1 SIRT1 MIR126 GCG NANOG MIR146A SERPINE1 INS MIR221 ERBB3 NCF1 IGFBP3 TPI1 SOD1 PIK3CA SERPINF2 TCF7L2 RUNX2 PIK3CB POU5F1B AGER CYP2E1 INSR
PRKCA TALDO1 LEP VEGFA C3 NOS3 IGF1 ITGAM NKX6-1 MAPK14
